Disease: follicular lymphoma
Species: Homo sapiens
Database: Alliance of Genome Resources disease annotations
Description: A B-cell lymphoma that is characterized as an indolent non-Hodgkin's lymphoma and has material basis in follicle center B-cells (centrocytes and centroblasts).
Identifier: DOID:0050873
Synonyms: BCL2 apoptosis regulator; Brill Symmers disease; Follicular Large Cell Lymphoma; follicular large-cell lymphomas; Follicular Lymphomas; Follicular Mixed Cell Lymphoma
Parent terms: is a B-cell lymphoma
Evidence codes: IAGP association of genotype and phenotype; IEA electronic annotation; IEP expression pattern; IMP mutant phenotype

Associated genes (12):
- ATP6V1B1 (ATPase H+ transporting V1 subunit B1): implicated via orthology, IEA based on VMA2 (Sce)
- ATP6V1B2 (ATPase H+ transporting V1 subunit B2): implicated via orthology, IEA based on VMA2 (Sce)
- BCL2 (BCL2 apoptosis regulator): marker, IEP PMID:3287162 | implicated, IAGP PMID:16671111
- CD40 (CD40 molecule): implicated, IAGP PMID:20473910
- CD40LG (CD40 ligand): implicated, IMP PMID:25582824
- CD79B (CD79b molecule): implicated, IMP PMID:17374736
- IRF4 (interferon regulatory factor 4): marker, IEP PMID:17296585
- KDSR (3-ketodihydrosphingosine reductase): implicated, IAGP PMID:8417785
- RARRES1 (retinoic acid receptor responder 1): implicated via orthology, IEA based on Rarres1 (Mmu)
- RRAGC (Ras related GTP binding C): implicated via orthology, IEA based on GTR2 (Sce)
- RRAGD (Ras related GTP binding D): implicated via orthology, IEA based on GTR2 (Sce)
- VMA21 (vacuolar ATPase assembly factor VMA21): implicated via orthology, IEA based on VMA21 (Sce)
